Organism: Danio rerio
Source: Alliance of Genome Resources disease annotations
Evidence codes: IEA electronic annotation

Associated genes (1):
- txnl4a (thioredoxin-like 4A): implicated via orthology, IEA based on DIB1 (Sce), TXNL4A (Hsa)

Disease: Burn-McKeown syndrome
A syndrome that is characterized by bilateral choanal atresia, cranio-facial dysmorphism, hearing loss, heart abnormalities, and short stature.
Identifier: DOID:0080695
Synonyms: bilateral choanal atresia, cardiac defects, deafness, and dysmorphic appearance; BMKS; choanal atresia - deafness - cardiac defects - dysmorphism syndrome; CHOANAL ATRESIA-HEARING LOSS-CARDIAC DEFECTS-CRANIOFACIAL DYSMORPHISM SYNDROME; TXNL4A-RELATED CONDITION
Parent terms: is a syndrome; is a Oculootofacial Dysplasia; is a Facies; is a Deafness; is a choanal atresia
